Gene list: Helicase, C-terminal
Species: Saccharomyces cerevisiae
Database: YeastEnrichr library InterPro Domains 2019
Set type: genes whose proteins contain a domain or belong to a family

Genes (68):
- TIF1 (translation initiation factor eIF4A)
- CHD1 (chromatin-remodeling ATPase CHD1)
- MOT1 (DNA-binding ATPase)
- PRP43 (DEAH-box ATP-dependent RNA helicase PRP43)
- YRF1-7 (Y' element ATP-dependent helicase protein 1 copy 7)
- PRP5 (DEAD-box RNA helicase PRP5)
- SSL2 (TFIIH/NER complex ATPase/helicase subunit SSL2)
- ROK1 (RNA-dependent ATPase ROK1)
- YRF1-4 (Y' element ATP-dependent helicase protein 1 copy 4)
- SNF2 (SWI/SNF catalytic subunit SNF2)
- IRC3 (double-stranded DNA-dependent ATPase)
- YRF1-5 (Y' element ATP-dependent helicase protein 1 copy 5)
- MPH1 (3'-5' DNA helicase)
- FUN30 (DNA-dependent ATPase FUN30)
- MTR4 (ATP-dependent RNA helicase MTR4)
- HCA4 (RNA-dependent ATPase HCA4)
- SWR1 (chromatin-remodeling protein SWR1)
- HFM1 (DNA helicase)
- DHR2 (RNA helicase)
- YRF1-6 (Y' element ATP-dependent helicase protein 1 copy 6)
- RAD5 (DNA helicase RAD5)
- DED1 (DEAD-box ATP-dependent RNA helicase DED1)
- ECM16 (ATP-dependent RNA helicase ECM16)
- PRP28 (mRNA splicing protein PRP28)
- PRP16 (DEAH-box RNA helicase PRP16)
- RAD26 (DNA-dependent ATPase RAD26)
- DBP10 (ATP-dependent RNA helicase DBP10)
- SPB4 (ATP-dependent RNA helicase SPB4)
- SLH1 (RNA helicase)
- SUV3 (ATP-dependent RNA helicase SUV3)
- SGS1 (ATP-dependent DNA helicase SGS1)
- YRF1-8 (Y' element ATP-dependent helicase protein 1 copy 8)
- INO80 (chromatin-remodeling ATPase INO80)
- PRP2 (DEAH-box RNA-dependent ATPase PRP2)
- TIF2 (translation initiation factor eIF4A)
- PRP22 (DEAH-box ATP-dependent RNA helicase PRP22)
- YRF1-3 (Y' element ATP-dependent helicase protein 1 copy 3)
- MSS116 (ATP-dependent RNA helicase)
- YRF1-1 (Y' element ATP-dependent helicase protein 1 copy 1)
- ULS1 (translocase ULS1)
- RRP3 (RNA-dependent ATPase RRP3)
- DHH1 (DExD/H-box ATP-dependent RNA helicase DHH1)
- ISW2 (DNA translocase)
- HAS1 (ATP-dependent RNA helicase HAS1)
- DBP2 (DEAD-box ATP-dependent RNA helicase DBP2)
- RAD54 (DNA-dependent ATPase RAD54)
- DBP5 (ATP-dependent RNA helicase DBP5)
- DRS1 (putative ATP-dependent RNA helicase)
- DBP8 (ATP-dependent RNA helicase DBP8)
- MRH4 (ATP-dependent RNA helicase)
- IRC5 (putative ATPase)
- DBP6 (putative ATP-dependent RNA helicase DBP6)
- DBP9 (ATP-dependent DNA/RNA helicase)
- RAD16 (DNA repair protein RAD16)
- HRQ1 (ATP-dependent 3'-5' DNA helicase)
- DBP3 (RNA-dependent ATPase DBP3)
- FAL1 (ATP-dependent RNA helicase FAL1)
- RDH54 (DNA-dependent ATPase RDH54)
- SUB2 (ATP-dependent RNA helicase SUB2)
- ISW1 (chromatin-remodeling ATPase ISW1)
- MAK5 (ATP-dependent RNA helicase)
- SKI2 (SKI complex RNA helicase subunit SKI2)
- BRR2 (ATP-dependent RNA helicase BRR2)
- DBP1 (putative DEAD-box ATP-dependent RNA helicase DBP1)
- IRC20 (E3 ubiquitin-protein ligase IRC20)
- DBP7 (putative ATP-dependent RNA helicase)
- STH1 (RSC chromatin remodeling complex ATPase subunit STH1)
- YRF1-2 (Y' element ATP-dependent helicase protein 1 copy 2)
